Burkholderia cenocepacia J2315: curated Gene Ontology annotations
Source: UniProt-GOA
Evidence codes: EXP inferred from experiment; IDA direct assay; IPI physical interaction; ISS sequence or structural similarity

L-tryptophan catabolic process (biological process, GO:0006569)
- kynB (Kynurenine formamidase): involved in, ISS
- kynA (Tryptophan 2,3-dioxygenase): involved in, ISS

4-hydroxyproline epimerase activity (molecular function, GO:0047580)
- BceJ2315_47180 (4-hydroxyproline 2-epimerase): enables, EXP PMID:24980702

L-tryptophan 2,3-dioxygenase activity (molecular function, GO:0004833)
- kynA: enables, ISS

arylformamidase activity (molecular function, GO:0004061)
- kynB: enables, IDA PMID:24942958; enables, ISS

heme binding (molecular function, GO:0020037)
- kynA: enables, ISS

identical protein binding (molecular function, GO:0042802)
- BCAM1869 (DUF4902 domain-containing protein): enables, IPI with UniProtKB:B4EMD1 PMID:24916958
- BCAM0185 (Lectin): enables, IPI with UniProtKB:B4EH86 PMID:20152153

inositol monophosphate phosphatase activity (molecular function, GO:0052834)
- suhB (Putative Nus factor SuhB): enables, ISS

protein homodimerization activity (molecular function, GO:0042803)
- hemF (Oxygen-dependent coproporphyrinogen-III oxidase): enables, ISS

transaldolase activity (molecular function, GO:0004801)
- tal (Transaldolase): enables, ISS

zinc ion binding (molecular function, GO:0008270)
- kynB: enables, IDA PMID:24942958

cytoplasm (cellular component, GO:0005737)
- suhB: located in, ISS
